TNPO2 (Homo sapiens): relations recorded in MSigDB transcription factor motif sets

TNPO2 has its expression controlled by HMX1; KLF12; MAX; MAZ; MYC; PAX4; RREB1; SP1; SREBF1; TFDP1; ZBTB14.